Organism: Mus musculus
Source: Gene Ontology annotations
Aspect: biological process
Evidence codes: IBA biological aspect of ancestor

Genes annotated directly (1):
- Shcbp1l (Shc SH2-domain binding protein 1-like): involved in, IBA

GO term: male meiosis cytokinesis
A cell cycle process that occurs as part of the male meiotic cell cycle and results in the division of the cytoplasm of a cell to produce two daughter cells.
Identifier: GO:0007112
Synonyms: cytokinesis after male meiosis; cytokinesis involved in male meiotic cell cycle
Parent terms: is a meiotic cytokinesis; part of male meiotic nuclear division
